# RUNX2 (RUNX family transcription factor 2) (part 3 of 4)

Organism: Homo sapiens
Source: TFLink, small- and large-scale evidence

Targets, continued:
SCNN1A, TDRD3, MT-ND5, HDDC3, RPS3A, POLR2A, PPIC, TMEM45B, ZSWIM2, FKBP9, CDCA7L, PIR, SMIM36, CDC7, UPK3BL1, FAM13C, KY, ACBD7, THRAP3, CCDC39, PHKB, ZNF852, RPL31, RPS21, DNM1,
PDE9A, CISD3, H2BC4, DYNC1LI2, CDKN2C, LRRC75B, JCAD, RGMA, RABGGTB, PLA2G12A, SPOCK1, SPTBN4, FAM167B, MAP2, FOXL2NB, SLC31A1, MMP10, ZNFX1, HLA-F, TFAP4, ACTB, COL11A2, EIF2AK4, MAP4K4, ITK,
PRIMPOL, MRPL39, BRAP, E2F8, SSRP1, RBMX, SLTM, ITGB4, OTUD7B, DLGAP4, VPS13A, GCAT, TAF15, LGALS3BP, WDR20, MTRF1, LINC03043, ATP12A, COMMD6, HMGXB3, ZNF485, STRADA, ERCC6, HSD17B2, SPTAN1,
BUB1B, TRIM24, CLK1, PSMD1, SYVN1, FAIM, ZBTB7C, C1orf232, YWHAG, MPP2, RTN1, PFN1, PHKG1, ERCC6L, PSMC2, TBC1D12, GDAP1, EFHC2, MCTP1, ZNF668, FHOD3, NIBAN1, SYNM, ZNF70, EMC10,
LAMP1, ZC3H12D, SLU7, NKD1, TJP2, SFTPB, N4BP2, MRPL3, GJC3, WDR38, XPC, PTGES3, OSBPL6, GLT8D2, COX11, SCARB1, LAMB1, SS18L2, SBK2, DTNB, FZD9, RUNX3, FBXO34, WNT7B, NFE2,
PTH, TUBA1C, LSM2, POU6F1, TEX12, CHRM1, SHISA5, KLHL24, LRRD1, YTHDF1, BCS1L, DICER1, TCF3, CACNA1E, GPATCH3, MSANTD2, DENND2B, HEXIM2, SRD5A1, ZSCAN21, VPS4B, ACD, TGFB2, ZNHIT1, DBNDD2,
ARF3, PPP4R3B, AMDHD2, ADRA2A, POGK, JTB, PROSER2, GTF2B, KIFBP, AXDND1, PUM1, PLEKHH1, ITGB8, HEG1, ZNF789, EDNRA, HMGA2, RDH12, RORB, NCAPG2, SLC26A5, PLEKHA3, ACYP2, PABPC4, ZFPM2,
RASSF2, RTL5, GPBP1L1, FGF18, SLC43A3, ARMCX2, COX7C, XYLT1, HSPB2, RRP1, TRPM8, PGAM1, IFIH1, ZNF708, POMZP3, BLOC1S5, DERL2, PGRMC2, PIP5KL1, ASB16, WARS2, DIP2C, SF3B5, SLBP, NUP160,
GTF2A2, SPATA7, LRRFIP1, DCAF13, CFAP36, MAF1, ZNF559, ZMPSTE24, ZFP30, RAN, SPTB, MAGI2, KSR1, PRR19, DTX3, ZFP1, HMCES, MATCAP1, C7orf57, KRTAP21-1, CTBP2, SZT2, GRINA, DLX6, CUL3,
AVIL, ANKHD1, WAPL, TIMM44, TLK2, SMIM5, GLI3, SRCAP, STK38, ABCB6, KLK3, ECI2, UQCC4, ACIN1, ADAM28, OBSCN-AS1, EML4, RARS2, ZNF346, FAM53A, PRMT3, HRC, VEGFA, GAPVD1, LEPROT,
C2orf69, ILDR1, CSNK1G1, PDF, KLHL20, TMEM177, CSNK2B, NHLRC2, TMEM26, TXNL1, MAML3, CHURC1, WDR74, ZNF180, RABIF, DYSF, ANKRD1, GYPC, RGS2, AGTR1, SLC25A4, PTGS2, TEK, LAMC2, CTBP1,
SUN2, STAM, TUSC1, COMMD7, MXD4, GAS1, PHYH, ATF7-NPFF, SCYGR3, CTSF, ZNF576, MFGE8, PDE4DIP, ZBTB44, NRDE2, TNFRSF18, FOXO4, AHCTF1, SAMD8, LSM3, ZC3HAV1, SLC20A2, MTSS2, UTP25, SSR2,
ZNF770, UROC1, MAPRE3, RTL8C, MEF2D, TFDP1, IFI27L1, YIF1B, SORD, CCDC127, BRD3OS, ESM1, CSNK2A2, AK8, TAOK2, TXNRD2, CTSL, KRT19, PRPF39, ARMC6, UBAP2L, SNAP23, SON, PGAM2, PPIA,
DCTN5, HUS1, ADA, ERI1, COL6A1, TMEM222, DCP1B, HIVEP3, ANKRD33, TRIB3, ZNF530, PFKFB1, SDR39U1, POLD2, ZNF385A, ANAPC11, SLC35A4, COL28A1, ZBTB34, S100B, POU6F2, SHKBP1, ZNF433, ZBTB18, PFDN6,
PRRG4, SLC35B4, PCM1, SOBP, DHRSX, ALG10, LNPK, LRP11, ATP13A2, RASGRP2, ATL1, GPBAR1, PALD1, HOXA10, VGLL4, RPRD1B, NAP1L4, TAFA4, TNFRSF11A, SCYGR1, SLC16A12, WDR31, SZRD1, CACNA1B, CHPF2,
SLC7A7, SLC16A1, AOC2, CARD8, PIKFYVE, KRTCAP3, DENND2A, FOXRED2, FHL2, CLYBL, FRMD3, RIPK4, PARP10, GHR, ORC3, NUCKS1, HMGB4, PRRG2, GZMB, NIPSNAP3A, TFCP2, BICD1, SLC30A7, XPNPEP3, ITGA5,
EP400, ZNF669, PLA2G4D, ZFYVE16, TRIOBP, SLC35B1, SCYGR4, INTS10, CRYL1, CHPF, SLC33A2, ZNF182, MEN1, RCVRN, ZFP69, IGFL3, SEC22B, BCKDHA, PAAF1, BBOF1, RINL, LRATD2, CBX7, KRTAP22-2, RCL1,
ZNF16, UPP2, PPP1R26, CAMK2N1, SAA1, DOCK8, DMTF1, AEBP1, JAGN1, SNX32, ZKSCAN3, PEX3, PGAP4, ZNF275, RBM39, CYREN, ELOVL1, ARHGAP29, PKHD1L1, ELOVL7, APOBEC3D, TLCD1, GSTCD, TJP3, H2AC11,
UBQLN1, CCDC3, LRRC57, TMEM35A, CREB3L1, BORCS8, EFEMP1, CLEC16A, GALNT18, TMEM203, TAS2R1, SHLD1, ABCG2, IL4I1, ADIRF, VANGL1, C4orf54, MFN2, ZNF814, RSU1, TZMP1, MFHAS1, RPH3A, CASP3, SCYGR6,
CDC37, HSDL2, BPNT2, SNRPA, METTL25B, PMEL, NPPB, CALHM2, CLN3, KRT10-AS1, ATP1A1, ATG2A, ZCCHC24, DNAH8, DRAM1, MOSMO, KIF14, CEP250, MPV17, CRTC1, GAPDH, ZNF25, P4HA1, RUFY2, RITA1,
SPEN, DEK, COPG2, CD72, BMPR1B, RAG2, RHBDL1, NEIL2, CCNYL1, ASB3, MYOZ1, THAP4, SUCLG1, INTS6L, SACK1A, RNF6, ZNF28, GLT1D1, THAP1, AIMP1, MCM5, AXL, INPP4A, KLHL10, KIAA1143,
TMEM134, BOD1L1, AK7, AGGF1, PRELID3B, SPIN3, ALOX5AP, OSGEP, BAG6, ZNF587B, NOCT, NAGPA, DYNC2LI1, TMEM123, GSK3A, ZNF136, FNIP2, LEMD1, TSPAN1, SSBP4, SCLT1, MIGA1, TOPORS, PARP3, AFAP1,
SLC51B, MEFV, PLXDC1, DENR, ZSCAN23, ADD2, C1orf116, FAM50B, NR1D2, TMEM68, RNF34, FAM156A, EVA1B, HARS2, HMGN5, SYT12, CENPI, CYP3A43, ZFP91-CNTF, CYP2J2, CCP110, TMEM67, TEKT4, PROS1, POLDIP2,
RPL12, SLC4A4, SIM1, FCRLB, ATG12, LSM14B, MCPH1, UFC1, PAFAH2, TBC1D20, MAEL, ZNF277, TRPM7, UCK2, ANAPC2, FIGN, GGN, ATP6V0B, CCDC91, SLC25A15, TMEM232, PDPK1, GPR3, CSAD, RPL11,
DUSP13B, KDM3A, HAPLN1, PANX2, AWAT1, MAPDA, TARS2, PCBP4, ENDOV, NACC2, SLF1, GPATCH1, SPIRE2, MPDZ, SINHCAF, DUSP19, MYO15B, DES, SDC4, DGKZ, ANKRD55, H1-1, SLC26A2, KIDINS220, NOLC1,
LRRN4CL, GXYLT1, SEMA4D, MECR, POFUT3, CARD14, B3GNT4, B4GALNT1, MED24, ADD3, FAM151B, SUPT6H, ODAD2, PAPSS1, DENND4C, ZNF446, SPCS2, EPM2A, ZNF562, CFAP298-TCP10L, ZNF326, SAP30BP, H2BC18, FZD1, MAP3K4,
GRIN3B, RSBN1L, RFX4, RNF157, NFIA, MRPL36, GOSR1, RCN1, CPA2, RPL30, INPP4B, USPL1, MSMO1, POLR2G, MUC17, NCK1, MAP4K3, EMC6, CC2D1B, TTI1, JAK2, WDR17, TSC22D3, HSCB, ZNF709,
TSPAN9, CCL1, UBA3, SARDH, NOXA1, CENPO, TRAPPC12, PRR34, KCND2, FAM174A, AKIRIN1, HIPK3, BACH1, MTG1, IL1RAPL1, CDK20, CARINH, MYO1E, ICAM1, OTUD3, OTUB1, OR52N2, ACOT8, DBI, HMGCL,
USP1, ZRANB2, MATR3, RPL21, ST6GALNAC2, PLSCR2, AVL9, AMBRA1, CARD10, SLC25A28, ZMAT5, RABL3, PAK6, FERMT2, PLP2, PTPA, FAM133A, FAM47E, TSLIG3C, RPS4Y1, P2RX1, CCDC167, GALNT5, LAMTOR3, RAD18,
RAB20, MKKS, PHF20, ZNF605, NR4A3, CTNNA1, ZNF570, CRLS1, ANXA6, GMDS, MCCC2, EME2, OSBPL7, TSPAN12, ATXN7L1, ASIC1, NEMP2, SMPD2, ANK2, HHATL, MED13L, HMG20A, CRTAM, FXN, TRIM68,
SOCS4, MED26, PNPLA2, MSL2, SUPT16H, MNS1, ZFP36L2, CDCA8, MORC2, RNF130, CCNP, LMLN, LAMA2, GGCX, ISM2, HOXD3, TMBIM6, MEMO1, AVPR1A, MREG, CDK17, LIN54, LUM, TBC1D7, CWC22,
CAVIN1, TG, ADGRG7, CDC42BPA, PIM2, EXOSC1, DNAAF10, CCL20, TBC1D25, CMTM7, PLK4, TSGA10, XPOT, CASP9, FIGNL2, COL9A2, MRPS27, SCO1, PLEKHF2, PIK3CG, TET3, FARP1, RPL35, MAX, FUT4,
GDPD3, NLRP14, EVC, NPLOC4, F2RL2, HERC5, HSF1, ZNF804A, RELA, UBTF, THAP12, PSMD5, ARHGEF6, CHRM3, UGT1A7, GTF2E1, ACTL6B, FBXO31, GEN1, TAF10, PLEKHH3, GMEB2, CLPP, CNIH3, HIGD2A,
NFS1, HAX1, ABHD4, MYZAP, TBP, ZDHHC1, EXOC6B, MTMR11, PPARA, TTC16, SQSTM1, LMO3, GSTP1, SYTL1, RPL22, CABYR, RFESD, CD58, ELAC2, CYTH1, FAM114A1, ETNK1, SMIM22, SECTM1, DTWD2,
ACAN, ATXN1L, SKA2, PTP4A1, RBFA, TIMM9, RNGTT, MRPL1, COA3, CNBP, WDR18, SLC12A9, ZNF517, AASS, MCM6, KIAA1614, PLA1A, ABHD15, HEXA, DMAC2L, CTSH, RPP21, PLAAT5, ADAM15, ENTREP3,
CEACAM3, IFFO2, B4GALT4, C1QTNF2, MPZL1, GLRX, PLPPR2, PCNX4, FGFR4, LOXL1, MLKL, ERV3-1, SELENOM, ZFP36L1, GPATCH11, FUZ, TTC27, ABCD3, RHOT1, GLYR1, NCBP1, FOLR1, ALDH18A1, DLAT, STARD6,
ZNF672, KBTBD3, BIN2, FUNDC1, LARP6, USP24, TEX2, DBR1, SKP1, DNAJC30, MRE11, CDYL, VTCN1, ZW10, ZNF585B, NCOR2, RETREG3, IARS1, VCPKMT, LGALS9, EXOC5, PHF1, CHMP4A, CEBPG, MED14,
CCT8, PRDM16, VPS35L, YIPF7, CFAP141, MPV17L2, RANBP3L, TBC1D17, NFX1, LMTK1, PITX3, PLBD1, SHOX2, ECD, TIA1, UCHL5, ICE2, SUGT1, HYAL3, SEMA3B, ACOX2, IVNS1ABP, FECH, JPH3, TRAK1,
MANEA, SYT7, TMEM265, SMAD3, ZNF774, NPHP3, NIN, NKAIN4, RERE, WRNIP1, CENPBD1P, EML3, SPEM1, NAV2, FCMR, RAD54L, AP3D1, ARHGAP42, TEX38, ABI2, RPN2, DPP7, UNC5B, SYT1, ATIC,
APOA2, C20orf141, CHMP2A, GOPC, PRKAR2B, NISCH, ADCY9, KCNAB3, USP31, FOXA3, HKDC1, CAPN2, MMS22L, KCNB1, ITPKA, PDE7B, ARGLU1, SLFN13, STYXL1, PPARGC1B, ATP6V0C, TUBB4B, ACTN4, CPNE5, PLPP4,
PRDX4, FGD4, ST3GAL5, ENSA, UPF3B, CDC14B, SNX25, ZXDC, ADAMTS16, FAM178B, SLCO3A1, PTCRA, MACROH2A2, ZMYM3, INTS7, MSS51, CREG2, SCRIB, AOPEP, PCDHGB5, MRTO4, MAFB, MRPS21, AKAP13, TRADD,
CAB39L, POGLUT3, PSPC1, ABHD14A-ACY1, FNDC8, SH2B3, CHDH, ANKRD22, SYT8, TMEM102, WDR91, DUSP11, BLTP1, GRPEL1, ATAT1, CRB2, GFUS, TUFM, TRIM7, NEIL3, PGM3, KRT5, DNAJC6, SH2D7, WRAP73,
PDLIM2, ATXN7L3, ECM2, BIRC2, NUDT22, LYRM2, SPIN2B, STAB1, PREP, CDC34, MICAL2, BRD7, MTO1, TICRR, RALGDS, FADS1, HERC6, SNX17, TIMM10B, WDR73, DAB2, AGR2, HGSNAT, SORT1, HNRNPK,
POLM, IGF2BP3, NUDT9, IQCH, CLDN4, EXOC4, BAZ2A, GLA, TRAJ11, PIEZO1, PRR15, GALNT9, MINDY1, IL5RA, ZNF358, KHDC1, CYP4B1, STK39, SEC13, CALHM5, ENKD1, DHX38, PANK1, KLK2, CFAP91,
SOHLH2, WDCP, NMNAT1, TRAJ5, BUD31, AP1S3, NRBF2, VEZF1, ARB2A, YTHDC2, CDIPT, UGCG, ARMH4, CYP11A1, FGL2, KRT18, PELI1, FAT1, RGS9, DDX21, MTMR2, B3GNT5, UGGT1, LZTS2, TTC21B,
MRPS16, SPRED1, HARBI1, CHRNB2, APLF, PPP2R3C, MYBPC2, SECISBP2L, NSUN3, BAZ1B, APOBEC4, PABPC1, IFI30, EGF, HELB, FTL, SRSF6, CIPC, CBX5, SEMA4F, TMC5, ZFYVE19, PIGY, METTL2A, AKAP12,
SEMA3C, DAP, MSANTD4, STKLD1, BICDL2, ECE1, PGBD4, PAQR4, BIK, SPATA24, PCYT1A, DAB1, CCT6A, ZNF14, LOC402624, DLL4, ENDOU, GM2A, MTHFD1L, SERPINB8, NOXO1, C3orf49, WASF1, LIG4, NLGN1,
TRBV10-2, SFSWAP, HSD11B2, GEMIN7, KLHL27, NBPF9, BARD1, PEG10, STX16-NPEPL1, ARL1, CAV2, FBXL6, DUSP4, NDUFC1, LSP1, ZNF48, ILF3, ARPIN-AP3S2, SYF2, LETM2, LRP6, STRA6, ARRB1, NIPAL2, OR2F2,
TSPYL4, ULK2, AGAP3, APOC3, JUNB, IFNGR2, C1orf216, MXI1, MBTD1, THYN1, AMPD2, EIF3E, DOCK4, UBA52, RABAC1, ALAS1, NFATC3, GDI2, ABHD11, AHSA2P, FN3K, POLR2M, EDRF1, PTTG1, ASAP1,
SLC39A14, RC3H1, XPA, MEPCE, NDRG2, ARFIP1, PTBP1, LRRC34, PIERCE2, STK32C, ALX1, C3orf38, PARP9, SERAC1, ATP6V0D1, TMEM143, HTD2, DPY19L1, PDK1, KIF9, ZBTB47, TMEM39A, RNF4, MT-CYB, BLCAP,
CDON, CASTOR2, NDUFB11, TLR5, STAT6, PSMB4, RTN4IP1, NEK6, MT1F, MGME1, TIMP3, ATPAF2, BCAR3, PCNX3, IGFBP6, HECTD3, KIF3C, CCDC80, PMFBP1, NRDC, COLEC10, RABL2A, GABARAPL2, CLEC3A, ATP5MK,
FBXO45, ZNF821, LOC645967, POLD4, API5, ZNF518B, ING2, EML2, PCDHAC1, C17orf58, MYO18A, CDKL5, TRIM44, NUDT2, SLC35D4, SYP, CDCA7, KPNB1, OR4C3, CFP, AGPAT2, RPS6KA3, MYPOP, CWC27, RAPH1,
ACVR1, IL33, ZNF225, SULT1C4, IFRD1, NDUFV1, SSH1, RPLP2, TRAPPC6A, ATG16L1, ZNF404, IRX2, VPS41, ATAD1, HAUS7, DENND2C, PRKAG3, WIPI1, IGFN1, TBC1D24, MTIF2, ZNF862, NXPH3, ARPC5L, ZNF44,
NUB1, INCENP, SPINDOC, SLC4A11, MOXD1, CSKMT, COG4, MRPL14, C9orf72, SLC71A2, MRPL52, NSD2, MB, VMP1, THBS4, DLG3, ARHGDIA, CST6, CATSPERG, ATP6V0D2, LAIR2, PXN, SYT5, GSTA4, LTBP1,
HDGFL3, LAYN, TTLL13, NOTUM, ATF5, PITHD1, PNISR, HPS1, VARS1, LRPPRC, WTIP, PCP4L1, NOSIP, PSMC3, ZNF528, RNASE12, BAIAP3, FKBP2, CASD1, MOSPD2, PPP6R1, RAB6D, MVB12A, SWT1, SLC39A11,
EMB, FBXL18, CLASP1, FPGS, GOLPH3, BCO1, C8orf48, STX18, PHC2, EIF5A2, SEC61A2, RAB30, PFN2, SMAD9, STK40, CCDC149, INF2, ENTPD6, PUS10, RNF14, PERP, HSD17B8, CDK8, LRGUK, FAM81B,
SNRPD2, ERCC1, MAP3K7, ALDH1B1, COMMD3, POLD3, SOX5, MUC1, FAP, PRAME, MFSD11, DGAT1, TNPO1, GABRE, NOL4L, TCIM, CIMIP6, FBXW7, ACADVL, CDC42SE2, TOP3B, HOXB2, PEX26, KLHDC10, SETBP1,
PPP1R35, RBKS, SMARCA2, DNAJC18, PSTPIP2, SPHK1, SLK, HEXIM1, CDKL1, RTEL1-TNFRSF6B, PTPRG, ANKRD13C, GPC1, FKBPL, TMSB15B, COG3, FOXD2, BBS7, ST3GAL4, DET1, CHAC2, TRPC5, INHBE, HAUS6, ACTR1B,
EIF1B, CCNI, UPF3A, MYOM3, C1orf105, HSD3B7, GLUD2, TSPAN31, FOXP2, ATRAID, PPDPF, CCND1, ZNF354A, BTBD19, DHCR7, PTPRZ1, LIMS2, FZD4, HSPB1, KMT5A, DDB1, VMA12, MANBAL, CFDP1, NPY2R,
TRIM46, TMEM175, PCGF3, ZNF41, PLAC8, HJV, CD3G, ESPN, ITGB5, MAPK1IP1L, SFXN1, MAP3K3, SCYGR10, ATP5F1A, DEDD2, SLC41A1, RAB7A, SV2A, SCAMP3, NIP7, ADCK1, NPAS2, PAIP2B, OSGEPL1, ARNT,
SAT2, TOX4, PIK3C3, STING1, LYNX1, CFAP418, TADA2B, ZNF529, ZNF140, USF1, GSAP, ITM2C, N4BP2L2, FCN3, EDF1, PEX14, NSDHL, RTL10, TPRKB, GPR21, CAMK2D, ELK1, CETN2, VPS54, SHARPIN,
RASSF9, NKAP, ISY1, SMARCA1, GAL3ST4, ERICH5, SLC15A3, CES3, AMER2, PDLIM7, ZNF212, DHFR2, ZNF681, ESRRG, CBX8, CDC73, CCDC184, AMDHD1, FRS2, ANGPTL2, HOXB4, DUSP3, VPS13B, COL23A1, DCAF11,
RBBP5, KHDRBS3, NT5DC3, ZNF699, DLEU1, LIN28A, VPS18, MYDGF, SPRYD7, POC1A, PDXK, CATSPERQ, ARMCX4, HOXC11, CCNB2, UBE2F, ZCCHC9, BHMT2, ARHGAP45, BBIP1, ADM, ANXA5, TMEM44, BMP2, FBXL8,
FAF2, RBP5, TMEM144, WFIKKN1, TMEM201, PDGFRA, PTGFRN, USP35, PRRT3, POMGNT2, AACS, BACE2, PLD2, NAMPT, AMMECR1L, RALYL, PRSS16, RILP, LARP1B, CD59, MZF1, PURB, ARAP3, CLEC4A, TGFBR3L,
PPP3R1, KIF26A, TCEANC2, AQP3, NDUFB1, CACNB4, GJA1, ZNF391, CACNG7, H2AC21, RABGGTA, NIPBL, DMXL2, CYCS, HOXC4, SERP2, NRXN2, PARP11, LPXN, RAB35, NUDT3, TPD52L1, ZFP37, NELFE, RLIM,
TMCO1, PIF1, INTS5, SLC25A5, CPNE2, PTPN14, SLC27A1, KLHL5, CCSER2, R3HDM1, METTL16, EXTL2, SH3BGRL3, APIP, TMX4, PMS1, APBA3, PPP2R2D, SORBS1, TUBE1, IFIT1, MRPL2, UQCR11, MOCOS, OR4S1,
ALG10B, VAV2, ZNF841, PTPN22, TRABD, TMEM8B, COG1, ANKRD17, TM2D3, FAM13B, SLAMF1, UBE2G2, THEM6, TSR1, POFUT4, ERCC2, CHST15, CEP78, NAPEPLD, PRR14, TRMT10A, KCNK13, DLX4, PEAR1, WDR72,
EMP2, PIGF, HRH1, NUDC, FIZ1, CRTC2, VPS37C, MAMDC4, UBR7, ATG9A, EGR3, PDZD7, DLEU7, CCDC163, CDC26, GEMIN6, PRMT2IP, NDUFC2, SUCNR1, ZSCAN10, JARID2, ZNF169, PPP2R3A, THSD1, ZNF512B,
PLEKHO2, SURF2, NGEF, TMEM164, C1QL1, GTPBP4, KCNH1, TBK1, C5orf67, IFT46, ACLY, POU2F1, L3HYPDH, CDK19, KDM7A, SLC9A6, NCAPH2, NIPAL3, PRMT7, PLAAT4, HMGCR, CPAP, ASPHD1, CSE1L, SYNE2,
MAP3K12, LMX1B, URB1, BOK, ST3GAL3, FES, PHLPP1, SMAGP, TESC, WASHC3, RARA, LARP4, SDHAF1, LAT2, DRC4, DAAM2, PDE7A, CAT, SRGAP1, ASS1, CACHD1, ZNF324, RANGAP1, PHF13, SUMO2,
FNDC3A, FRMD5, TNRC6C, ARL16, HRAS, RBM4B, CYBA, THSD8, C5AR1, NSG2, TAFAZZIN, ZBTB48, EIF2S1, VWCE, SCRN1, FOXF1, SPAAR, NAA30, OTUD6B, GPATCH2L, CCDC138, SNAPIN, TBX2, TTC13, BORCS6,
OMA1, GALNT1, REXO2, FSTL1, UBXN2A, AP2S1, VGF, HGFAC, MALT1, TAS1R3, ANKH, FRZB, STAT5B, LSM1, RNF187, ENDOD1, DUSP16, ATG10, CABP4, PPRC1, SMIM35, CENPQ, TMTC2, C19orf12, RIN1,
UROS, XYLB, SPRR3, KCNK3, STK32A, STEAP3, AHCY, NPTN, NUDT15, TSLIG1, BCL2L2, ZDHHC14, PTPMT1, SYCE3, COX14, TOM1, IFT22, GRAMD1C, ZNF697, GIGYF2, SPINK4, USP48, MAP9, HACE1, ATP6V1D,
RAB34, EPM2AIP1, CD276, CD70, LGI3, ZNF705A, HOXA2, LRCH4, TMEM126B, RPL27A, DHDH, OR2F1, CERS6, PLIN2, TARS3, ESS2, DNAJC5B, MAD2L1, ARHGEF4, APOL2, MGA, INTS2, PNPT1, PMPCB, FIMP1,
FADD, NFATC2IP, CHST4, ZNF343, GHITM, UCP3, SH3GLB2, GLYATL1, TRIM65, TBXAS1, PDCD2, HYI, KIF6, TSC2, TUT7, TICAM2, NEURL1B, OXSM, DOP1A, MSR1, RAB33A, DMRT2, ZNF629, PXDN, UQCC2,
ARMC3, IKBIP, UTP11, BRICD5, TOMM6, SNAI2, CDCA4, SAR1B, KCNT2, GBF1, AARS1, SLC71A3P, SCARA5, SLX4IP, SCN5A, SLC16A14, NSUN6, SNED1, RTCA, VPS26C, AKAP3, MAD2L2, ERI3, NDUFA8, MARCOL,
TLE6, GAMT, HSPA1L, TMEM74B, DHFR, ADAMTS10, CLSTN3, RSRC1, RXYLT1, LCLAT1, ZNF331, LIPC, RDH13, VSIG8, VWA3B, OSR2, SLC7A6OS, LAP3, EVA1A, LUZP1, CKAP5, EPHA1, RBM45, CCDC194, PECR,
GFM1, BTC, PLOD3, DUSP8, ARL14EP, PKIB, MECP2, SLC36A4, DDX49, LARP1, CAMK4, TTLL9, DONSON, GPR157, QDPR, CTU1, ZNF333, LINC02694, RHOQ, HSPA12A, NOL6, IL18, DLG2, POLQ, GALNT15,
DOCK6, NSD3, PFKL, MICALL1, IGHV6-1, NUP62, LOXL3, PBX1, PHF3, WDR6, TC2N, MCM4, POLG2, NR3C2, DNM3, TMEM41A, RAB31, UBXN6, LHFPL6, ZNF771, ZBTB12, RAB40B, MLLT10, DPH7, CMTM6,
THSD7A, RANBP3, TOX, PAPLN, ZBTB42, CD28, MTDH, HIF1AN, ARPP19, MAP6D1, MAP3K10, NADSYN1, NFIL3, TTK, MTMR9, ELL, PPP4R1, ASCC1, BAG1, KIF15, TRMT10C, KCNK15, PAK1IP1, PPP4R3A, AGO2,
MAP3K14, TTPAL, GNS, VCPIP1, RUNDC3B, BIVM, ALKAL2, METTL26, SPATA2, SIRT5, KAT2B, NME9, TUFT1, MAP3K13, ACMSD, TTBK2, UBE2H, NIPAL4, GLG1, TMEM80, FNBP1, NLRX1, APOOL, FUBP3, SMO,
GMCL1, ALKBH7, SRD5A3, SPINT2, FMO1, RHOBTB3, CLLU1, CLDN1, NDST2, HMGN2, UBC, PLEKHM2, MT1E, LAMP2, GSPT2, RPS6, NT5M, RNF170, PRIM1, ZNF93, ELF2, IFT25, HHIPL1, PSMD13, PPP3CC,
CCDC102B, COASY, INTS11, MAP1S, PNPLA3, HK2, OBI1, CORO7-PAM16, GSK3B, LRRC23, LUC7L, PIH1D1, ZMYND8, SLC16A7, MAP4, DNTTIP2, CEP170B, VPS4A, AKAP6, NAPG, TAF9B, SH3TC2, TMEM92, TNFRSF1A, TMEM266,
MAZ, GCSH, SERHL2, ADGRF3, MYBL1, ESF1, AIF1L, EPHB3, S1PR5, MRTFA, TMEM95, PARPBP, PPM1F, KRT4, DNAJC4, DSP, DCTN6, BRIX1, SIX2, SLC25A18, NUMB, ATP5IF1, CARMIL3, ZNF425, BBC3,
C1GALT1C1, DYNC1LI1, ANKRD12, GRM4, BPTF, GLB1L, NOP2, CPNE3, ARF1, ACER3, PLEKHD1, ACO2, CENPK, ZKSCAN4, HEPACAM, LNP1, GGA1, ANO9, RAB6A, TAS1R1, RNASEH2C, HACL1, TIRAP, ANKRD35, C22orf39,
PTN, CAPN10, THUMPD1, IL2, MCRIP2, CTNS, TACC1, LYPD6B, NADK, NXPH4, RSF1, FIP1L1, COL14A1, SEC14L2, EFR3B, KHDC4, COX7A2L, TEX30, C22orf46P, NOA1, FZD7, RIMS1, FGGY, IFI35, KLHDC7B,
USP28, WNT5A, UTP4, GPR39, PDGFA, USP25, NPM3, PTCHD4, DVL3, LIG1, DEPP1, PROSER3, SKIL, SYNJ1, ZFYVE26, CXXC1, CHMP7, PNMA2, SWAP70, EPB41, CD74, UCK1, MIGA2, TRMT11, UBE2E1,
ST8SIA4, MPG, BCL11A, ZNF726, CLK2, GBP6, BPNT1, C12orf43, RALGAPB, KIF13B, SF3B4, KCNIP3, FBXO46, MSH3, SELPLG, MED18, CDK9, PSME4, NKX2-1, HPDL, SLC16A2, REXO1, AKIP1, KRTAP10-8, DDIT3,
PEX6, G6PD, UBAP1, TUBG1, KAT14, SEMA6A, LRRN4, SNAPC4, LMAN1L, AHI1, FMO4, LYG2, KCTD12, ZNF670-ZNF695, ATP6V1G2, RASSF10, DDIAS, CLMB, XPO4, MRM2, AKT1, RORC, PHRF1, FSIP2, UBE2Z,
C9orf78, EBF1, SULT4A1, TAX1BP3, DNAJA1, SCN7A, PRPF40B, PEX7, OLA1, APTX, ING3, POP1, CARMIL1, NIPSNAP3B, MDFI, ELMOD3, NAE1, SPAG16, LSM11, APMAP, SNX21, TAF3, CLDN20, NMU, CCDC134,
TBC1D10A, PGAP1, SLC38A10, PAK4, SYMPK, IER2, SOX12, ALKBH8, NWD1, SUGCT, ARSA, HLA-A, PATL1, RPLP0, BTG4, ZFYVE9, ACOT7, TP53INP1, RETREG2, ENAH, ATP8B2, DHX34, UBE2V1, PPME1, SMIM10,
C19orf33, ACAP2, MTF2, PGAM5, DAZAP2, ZNF221, ZNF134, MTMR14, APLP2, ZNF611, JMJD8, WSB2, GSTO2, KBTBD7, DDHD1, UBE2G1, IDH1, B3GALT4, TLCD5, MARCHF5, PSMC4, A3GALT2, CENPW, TOR2A, ST3GAL2,
POPDC1, RIMS2, HJURP, CDC5L, NFKBIE, CHRNG, NCLN, TAMM41, ZC3H18, TRIQK, PLIN1, PRKCQ, MSH2, CTSK, NDUFAF3, MDGA1, LMBRD2, CENPB, MAK16, TUB, NEFL, ERMP1, FLOT1, PALM2AKAP2, CENPS-CORT,
RDM1, ATP6V0E1, SLC25A43, ERMARD, CHRAC1, TIPE1, PTGER2, ZNF440, SELENOO, SSBP1, TMPRSS11D, RNF182, GGTLC2, ZNF493, JHY, PIGK, TMEM120B, TWF2, IL26, CAV1, BBS1, MRPL12, DNAH9, DOP1B, CPOX,
WDR35, RSPH14, NSRP1, CERK, RPS10-NUDT3, IDH3G, PRPF3, FGFRL1, SLC24A1, NDUFB6, AAGAB, TTC9C, TMEM223, TLR6, CD109, SSC5D, TP53I13, ALS2, RPL4, PLD6, UBASH3B, CENPP, OASL, NBDY, USHBP1,
MSX2, VILL, DCLRE1C, NPR2, MAST3, KIF5B, RALGPS2, SUCLG2, MIPOL1, KPNA5, ARIH2, EVI2A, PABIR2, URB2, PEBP1, TSPAN11, BNIP2, SLC66A3, CARM1, ZC3H7B, CRPPA, PRDM6, PSG1, ENDOG, FRMPD2,
IPMK, TMCC2, IRF6, IKZF2, TOR3A, HNRNPUL1, CCNF, IFT54, MYO6, FAHD2A, CRYBG1, CHMP4C, TM4SF18, OR6J1, PPM1L, KAZALD1, ZNF202, TRPA1, ZBTB40, ADCY2, SNX11, ZNF2, SPG7, PRPF6, UBE2D2,
MAGEA12, MORF4L2, APCDD1L, CYTH3, STAP2, OR4K5, CENPM, OGFRL1, UTP23, AKTIP, ZNF710, PLOD2, SETD2, PLK3, FAM81A, DNASE1L2, MAML1, LAD1, KRT37, SF3B3, EXTL3, SNU13, ENHO, GABARAP, SPTBN5,
ABCA5, PFKFB2, MICB, COXFA4, LRAT, ZNF219, KCNK2, GVQW3, NDUFB4, FAABTP, TMEM183A, ZBTB24, OPRD1, IL18R1, GOLPH3L, SMCO4, GAR1, DENND4B, CCSER1, ARPC3, CDIP1, PLEKHS1, SOS1, ABCB7, SMNDC1,
PRF1, MED25, SMIM26, ABCA13, ERG, CPT2, ACTR3B, CTTN, ANAPC1, SCN9A, PPP5C, CAPN7, HEATR1, WWP2, PDCD5, STMN3, YJU2B, LEO1, IFT80, PM20D2, LCN12, ADNP2, IRAK2, NRXN3, GSS,
TIMM23B, KIAA0930, GOT2, ALKBH6, FCHO1, TEFM, SUSD4, RHBDD2, TP53AIP1, CMKLR2, TXNDC15, ARHGAP12, HNRNPD, WBP11, SSR4, CHST8, HPS3, UQCRHL, ACSL4, MAP1LC3A, ARL10, ISOC1, U2AF2, PSG5, GPR63,
SMCHD1, CBR3, GTF3C4, ZPR1, TAF6, MAP10, INPP1, PBK, PCDHB16, KIF16B, FRYL, PPP1R13B, DOLPP1, PWWP2A, FANCE, JAK1, SLC12A6, SEC23B, MEA1, ANKRD37, GSTT4, KLF4, EDIL3, SPON2, ZBTB25,
PLCB1, HBD, BLOC1S3, HSPG2, PLAT, CATSPERE, PES1, ODC1, UTP18, SBNO2, PPP1R9B, PRPF19, D2HGDH, PPM1H, ARHGAP9, ADCY7, KLHL2, CPD, SRPRA, WDR53, CAMK2B, FNBP4, ELAVL3, PNKP, USP37,
SAPCD2, TVP23B, KLHL32, TMSB15A, RAD51, NLK, PCDHB9, RRAS, GNMT, COMMD1, CCNA1, C11orf65, MDC1, NPRL2, NUBPL, DNAJC21, OR52H1, KIF20B, SLC4A2, ECHDC1, CPA4, CCDC68, MRPS22, E2F3, EFNA4,
INHA, ZBTB7A, KLF10, PLSCR1, RASIP1, PRRT1B, RBM17, NETO2, CYB5B, CCDC28A, RNF24, PDGFB, OLFM1, GK5, TBC1D9, SAA2, CAVIN3, NHLRC3, MLXIPL, CNNM4, PARP15, BCAP29, CD200R1L, IGFBP7, CCDC6,
JADE1, PLAU, GRHL2, WHR1, ZNF678, RIT1, CDIN1, SOX7, IL17RC, DHX57, ZNF350, NUDT7, CASP2, FAF1, CGB7, PROM2, RPGRIP1, RNF2, FAT2, EPB41L4A, HES7, CLEC11A, SH3RF1, ZNF443, PLPP6,
FAM222B, FIBCD1, GLCCI1, PPIL2, SLC5A3, CHSY3, NENF, FAAH, C8orf74, ZSCAN18, C17orf67, TIMM21, FBXL12, TMEM14B, IFT88, SLC16A3, GPALPP1, TMEM185B, ST3GAL6, SUZ12, TWSG1, ZDHHC11B, SUN1, PHACTR2, IRF1,
AGO4, CANT1, HACD4, BRINP2, PCYOX1L, SIVA1, L1CAM, COL22A1, MEGF8, MRGBP, KTN1, ISG15, SNX13, PIDD1, GATM, SMAD7, HPN, OR6B3, RASGEF1C, OR51T1, MCOLN3, TMBIM1, TM7SF2, IRF9, FKBP1B,
RNH1, SMPD1, CHRNA7, GFM2, FBXL7, STAU2, NEK5, ARHGAP11B, TMEM106B, ABHD18, SPACA5, CFAP90, POLA2, TCN2, PTGFR, AFG2B, CEP170, CADPS2, SOWAHD, PPFIBP1, FARS2, IRF2, ATP6V1F, SLC17A9, UBE2K,
ASXL1, SRXN1, ALDH3B2, ZSCAN22, MIX23, CTH, TMEM116, PRR9, DPY30, ME1, HOXB9, ROBO3, TDP2, ZSCAN31, UNC50, TOPBP1, PEA15, TLX3, DDX19A, SERPINE2, SLC25A13, MSL3, QSER1, MGMT, LMF2,
BRF1, FLVCR1, TUBGCP3, DDX42, RPL22L1, TMX2, RELT, ERAP2, MN1, ZNF839, DNAL1, TAF6L, VGLL2, MYH9, GRWD1, NUDT16L1, CHRNE, MRPL22, LENEP, QRFPR, CD6, SKA1, SPRTN, NFE2L1, RTKN,
TNNI3, WNT5B, NHERF2, PCLO, YIPF5, F12, ABCD4, ITGA3, ANKMY1, SH3TC1, ADHFE1, SGPP1, TCEA2, PGGT1B, PARD6B, BAP18, FKBP3, PCTP, ACADM, TEX55, COL4A2, ZNF552, SCAF4, MYPN, PEPD,
ZNF7, SOX9, CKS2, TMEM14EP, CPS1, VIRMA, LGR5, TRAJ12, APOE, ZSCAN5A, ZFAND1, ESRRA, PLEKHA5, RRP36, SPTBN2, FXYD3, SPMIP3, TRAPPC1, FEN1, YEATS4, COMMD3-BMI1, CXADR, CYB5D1, GATA6, POLR2C,
CDC42, AR, SPDYC, CDH1, PTRHD1, FAM117B, ASAP2, PLEKHG1, YAF2, CYP4F3, TUBB, MYBBP1A, PDCD10, FOXC1, TBX3, POC1B, CCDC126, TKFC, GBA1, UGT1A6, OSGIN2, VASP, ALG1, CDKN1A, DNAJC7,
MIP, ALKBH5, LRRIQ3, SLC36A1, KDELR1, MMRN2, WDFY3, TNFAIP8, AMOTL2, SMAP2, BTG2, FARSA, MED16, CNGA4, ELOC, UBAP1L, GRAMD1B, TPMT, FTSJ1, CBR4, NOP53, PSMD12, UQCRH, RAB5IF, DNAJA3,
SOCS5, CREB1, CNIH1, RPL13A, CSTB, PRDX2, NBEA, EXOSC2, PTCH2, LECT2, IQANK1, ZBED6, ZAR1L, CEP19, UBASH3A, TMEM71, AJUBA, MRPL41, DDHD2, RCOR2, KRT38, ARL5B, TAF4, YDJC, EGLN2,
M6PR, RIMKLA, PLA2G4C, PLK2, SNRNP25, PFDN4, TKT, ZNF568, ACADSB, CLPS, DBP, CFL2, PCSK5, MAN1A1, COPS2, ZYG11B, GZF1, MAU2, ANAPC16, E2F2, EXOSC5, NR1I2, HNRNPH2, TM4SF5, RAB3GAP2,
PLCG2, NFAT5, SORBS2, OR4D1, ZNF880, TMEM139, CIB2, ZNF226, RADIL, ANXA11, DHX32, GATA3, ZHX3, KIF23, REXO5, PHPT1, ZNF318, KRABD5, CCSAP, GLYATL2, CTDNEP1, USP22, ATP13A4, SMIM12, CNN3,
ATP1B1, RNF141, TRIO, VPS52, OTUD5, XPO6, UCHL3, PPP2R1B, ZNF579, ASTE1, ASNS, TNFSF12, SDHAF2, GZMA, DUSP12, SRSF7, C18orf32, CLBA1, NDUFAF2, SEMA4C, C1orf74, MICAL3, CEP290, GATD1, HTATSF1,
TRIM52, DEF6, EOGT, PTPRN, SLC19A1, ZSWIM9, MOB1A, HLTF, LIN7A, NOX5, GALNT7, RTL1, DPYSL3, ATP6V1C1, PCF11, ZFP3, TPGS1, TRIM9, TSTD1, H2BC26, ZFYVE1, RAD51AP2, ESYT3, C1orf21, RDH10,
METRNL, TTC33, NEK4, SFXN2, NDRG3, ASB9, UBE2N, MMAB, TAL1, MAFF, TFG, CCNY, CHD1L, FURIN, NME1, TLL1, TAP1, DAXX, OLR1, DNAJC5, MRLN, BMPR2, C17orf75, MCM3, GSTZ1,
SNRNP48, HBEGF, CDC42EP3, ECHDC2, RFXAP, SNTB1, ANO10, RGCC, CCAR2, GABBR2, PPP1R12A, SCAMP4, DNAI7, ARHGAP18, OGA, PRADC1, HLCS, GORASP2, IFIT3, RBMX2, ZNF622, RPS6KB2, CDAN1, CASP14, FAM199X,
POLL, MFN1, RUBCN, ZNF3, HYLS1, HMGA1, ENTPD5, INAFM1, REV3L, EPHX2, SHROOM3, EXD3, PPP1R8, KLHL7, CARMIL2, SAFB, DAB2IP, NSUN4, RBM12, AP2A2, ZBBX, N4BP2L1, AFDN, RP1, LPIN2,
GXYLT2, NKD2, ARID4B, PPP1R3G, TBCA, PRR5, HIGD1B, LITAFD, CPNE4, AFG1L, FAM234A, ESCO2, BCLAF1, OTOP2, SPEG, TM4SF4, CCDC62, NEUROG3, RTRAF, MPP3, EGFLAM, CCDC171, DNM2, YIPF2, SYNCRIP,
KRCC1, DENND4A, ROGDI, SPATS2, H2AC6, RRP8, ZNF200, NKX2-2, HELZ, NTNG2, TRIM54, ZMAT1, ZNF527, CCDC148, HIRIP3, TFAM, MED23, MRPL53, SELENOI, SYAP1, CD300C, QPCT, RILPL1, ZNF214, ATP11B,
NR2F6, SH2D5, DHDDS, PDCD1LG2, PIAS2, DUS3L, ERO1B, SLC30A5, MGAT4B, VTN, NOB1, UBE2T, POP7, PLCB3, CFAP46, ZSWIM6, GRIP2, KIAA1328, MBD3L1, PDE4B, BCL6, LOC441493, TRAV36DV7, USP3, POM121L2,
CDC42EP2, GPNMB, APOBEC3A, CALM1, C14orf93, SLC2A4, HSD3B1, OST4, BOC, BTK, CYP26C1, LLGL2, FOXS1, DYNLT5, UBXN2B, LHX2, COL18A1, TMEM167A, ADCY4, SELL, RASSF7, MAGEC2, FLVCR2, PPP2CA, SLC38A9,
MLH3, CRYBA1, PMVK, MICU1, CCDC137, BSDC1, SLC35D2, MAFK, EEF1AKMT1, RAMAC, PHGDH, OBSL1, TNFRSF1B, FAM171A1, CCDC87, STAMBP, SETD9, MAST1, SSU72, PCDHGB3, NUTF2, SCAF8, MAGEF1, CLCA2, CLASRP,
ZYX, RBCK1, DMKN, SLC9A5, PODXL, UBE4B, HTR1A, MEGF9, PHETA1, BTBD9, DST, TXLNG, ST3GAL1, SART1, MISFA, GRPEL2, NUDT1, MAPT, HTRA1, AMZ2, HK1, VPS11, MRPL51, CMKLR1, ANKRD27,
IFT81, ERCC6L2, ACADL, PALMD, PIAS4, ZYG11A, BNC1, AIMP2, MOB3C, MPLKIP, USP2, NEUROG2, NRN1L, POLR1E, CILP2, MYRF, C2CD4B, MRGPRG, BCL11B, PHOSPHO1, ACY1, KCNA7, SCYL2, MIB1, POMT1,
USP18, CCNQ, TSHZ1, FOSB, POLR3D, SRSF4, GNA13, PTPRF, PRR13, LMNA, RPL39, TRERF1, WDR89, CIP2A, CCNE2, SLC51A, ZNF366, CENPE, NBPF11, RPGR, ADRM1, SETX, LRFN5, PCSK2, PYM1,
WNK4, LRRC75A, BDKRB1, HIVEP1, C10orf90, SRP72, HIBCH, JAML, DTWD1, ADORA2A, CFAP20DC, DCAKD, IGLV6-57, STARD5, RDH5, LRPAP1, KAT2A, C8orf44, PLSCR3, MPP4, ADM2, SLC35F6, AMBP, BPIFA1, CCDC7,
MIR1915HG, TSPAN3, ASRGL1, NDUFAF1, NBR1, RBM42, TRIM61, SLC39A9, PEX5L, PSTK, GNL2, INTS13, TPCN1, TMEM61, TLE3, PPP1R3C, RBM14, SLC41A3, STN1, COX17, SGPL1, NUP50, SMG9, SLC5A6, FLII,
KLHL22, EPS8, PDIK1L, EIF4G2, NUDT11, BCL7C, DDX10, SRPK1, GEMIN8, KDM4A, MAP3K11, DALRD3, SLC25A24, NFIB, MZT2A, RBMS2, NTS, PPP1R2, CPSF4, SACK1F, SEMA4G, PDE8A, GLRX2, RBBP7, PSMC5,
TMC7, AMN1, GDF6, CASK, BBS2, SPIDR, YWHAB, PRMT6, LRRC17, TADA3, COG7, ARHGAP8, PRKCG, LRRC26, TMEM121B, CCDC30, FAM53B, ARL8B, STK26, SEC24A, S100A14, FAM185A, SLFN12L, TMSB10, IL4R,
SLX4, SGCE, RGS3, KEL, HOXD9, FAM177A1, OGFOD1, DIS3, TRIM8, EDC3, MSMP, FRS3, SH2D3A, CDKN2B, CAMK1, CLEC20A, ZNF780A, RPL35A, COL25A1, LRP3, SLC4A5, RFK, SRSF3, CES2, ZNF281
